Disease: Craniometaphyseal dysplasia
Species: Homo sapiens
Database: Orphanet rare diseases and associated genes
Description: Craniometaphyseal dysplasia (CMD) is a very rare genetic bone disease characterized by progressive diffuse hyperostosis of cranial bones causing facial dysmorphism and functional repercussions, and metaphyseal widening of long bones.
Identifier: ORPHA:1522
Parent terms: is a Cranial malformation; is a Primary bone dysplasia with increased bone density; is a Genetic cranial malformation

Associated genes (2):
- ANKH (ANKH inorganic pyrophosphate transport regulator): disease-causing germline mutation(s) (gain of function), PMID:21438135 PMID:11326338 PMID:11326272
- GJA1 (gap junction protein alpha 1): disease-causing germline mutation(s), PMID:23951358
